Organism: Macaca mulatta
Source: Gene Ontology annotations
Aspect: biological process
Evidence codes: IEA electronic annotation

Genes annotated directly: involved in, IEA (4):
IGF2, PKD1, TAF10, TFEB

Further genes annotated to more specific terms (12):
ASCL2, BMP7, E2F7, E2F8, GCM1, GGNBP2, HES1, HEY2, PLK4, RBPJ, SOX15, TMED2

GO term: embryonic placenta development
The embryonically driven process whose specific outcome is the progression of the placenta over time, from its formation to the mature structure. The placenta is an organ of metabolic interchange between fetus and mother, partly of embryonic origin and partly of maternal origin.
Identifier: GO:0001892
Synonyms: fetal placenta development
Parent terms: is a embryonic organ development; part of in utero embryonic development; part of placenta development
Child terms with annotated genes: embryonic placenta morphogenesis (2); cell differentiation involved in embryonic placenta development (5); labyrinthine layer development (6); spongiotrophoblast layer development (2); cell proliferation involved in embryonic placenta development (1)
